TBA (M148)
Homo sapiens, Blood transcription modules (Li and others, 2014)

Genes (11):
MORC3, EEA1, SPAST, ADAM9, CDC50A, SEC24B, STXBP3, SYNJ1, RB1, NUP160, SEC23A
